Disease: T-cell immunodeficiency with thymic aplasia
Species: Homo sapiens
Database: Orphanet rare diseases and associated genes
Description: A rare primary immunodeficiency with autosomal or X-linked recessive inheritance, characterized by thymic aplasia in the absence of other congenital abnormalities, with profound T-cell deficiency, while serum immunoglobulin levels are normal or increased. Patients present with chronic or recurrent infections in infancy including candidiasis, skin, pulmonary and urinary tract infections, chronic diarrhea, and failure to thrive.
Identifier: ORPHA:83471
Parent terms: is a Primary immunodeficiency due to a defect in adaptive immunity

Associated genes (1):
- FOXN1 (forkhead box N1): disease-causing germline mutation(s), (not yet assessed) PMID:31566583
